Transcription factor: Msx2 (msh homeobox 2)
Species: Mus musculus
Database: TFLink, small- and large-scale evidence

Targets (20):
Alpl Atoh1 Bglap Bglap2 Dkk1 Dlx2 Dlx5 Dspp Enpp1 Ets1 Ihh Lss Mepe Myocd Neurod6 Pparg Runx2 Sp7 Srf Tagln
